Organism: Homo sapiens
Source: Harmonizome dataset ChEA Transcription Factor Targets (part 2 of 2)
Set type: transcription factor
Association: target gene-transcription factor associations from low-throughput or high-throughput transcription factor functional studies
Measurement: association by data aggregation

Genes, continued:
GIMAP4, HFM1, AZGP1, GDF6, ATP4A, SLC38A10, EPHA7, MAPK4, PRKCE, PTPN14, HMGCL, LINC02902, KCNT2, TCF20, SRM, RNF19B, SLC6A19, SECISBP2L, DMAP1, NOP14, SVIL, PM20D1, ZNF281, PPP1R16B, TANK,
TMTC1, PDE8B, SH2D4A, MALL, KDM4C, TRHDE, HEG1, PGM1, SCGB1C1, RPSA2, NCKAP5, TUBA4B, STPG2, LOC90246, ATAD1, CASP2, VPS18, PLEKHG4B, FHL5, COX7B2, CRTAP, REV3L, GABRB1, SNAP23, MEGF9,
RGS22, RAI14, SOWAHC, SERPINA12, GATAD2A, UNC13A, MTMR9, RSRC1, CSPP1, SIGLEC8, ITGA9, LYPD4, CPT2, MOB1B, RAPGEF4, LRRC4C, LNX1, SRD5A3, TGFB2, APRG1, MTIF3, GRHL3, CDH13, CBFA2T2, ZSWIM2,
TTC23, LRP4, RASSF2, CAT, TAOK3, NARS1, FAM20A, WDR7, SCEL, VPS13B, PNPLA7, SGK1, MCTP1, MED13, RBM43, ZBTB43, FBRS, SPTLC1, ZNF717, PLCB1, EIF2AK4, ENAH, VSTM2L, HELT, HIF1A,
CTIF, SMURF2, SLC25A27, ZNF507, SDE2, ZNF804A, MYSM1, CCBE1, CPLANE1, SATB1, JUN, RAB11FIP4, SPINK7, SLC25A40, KANK1, CCDC146, RGS5, CCDC149, SPPL2A, SUGT1P1, ZNF793, SV2B, EVA1A, PFKFB4, SIGLEC14,
CAMTA1, LSAMP, FBN1, DTNB, KLF5, ABCB9, SLCO1A2, MAP3K14, CADPS, LPA, LOC100128542, LINC00339, ADAM2, ESRRG, CYP2C9, OR52N4, SNTG1, TMEM39B, DDR2, INTS1, TSKS, LOC645195, SALL3, GLIS1, NEMP1,
MYOM1, ANKRD6, PRMT2, PTPRB, EFHD1, PIK3C2G, SLC35F2, ANKRD36B, CYP27C1, TMEM169, SNX13, NETO2, CERCAM, PITPNM3, CFAP20DC, IFT43, TTC7A, PGLYRP2, PCNX2, TXNDC9, KLHL5, USP32, INTS6, XDH, ZNF860,
XKR4, RXYLT1, ESR1, C9orf153, IPO9, NAXD, DPP4, RFX7, BUB1, NNT, PIP5K1A, SZRD1, PPP2R3A, SORCS2, SLC2A9, SLC25A13, ASAP2, ATXN2, DCD, CMBL, SLC35C1, IRS2, GABRA6, CRISP1, ELAC2,
ZNF254, KIAA1549L, AHR, GNE, GRIA2, COL24A1, MYO3B, DEFB108B, TEX2, HRH1, NRTN, PAIP2B, LPP, WDR33, TRAK2, TRIM44, FSTL5, RADIL, LRP6, PHACTR3, GPR37, KIFAP3, BABAM2, RPL32, DDO,
ZNF180, SUN3, CASD1, ITGA11, JAKMIP1, FRMPD4, NEBL, NSRP1, PXDNL, UFM1, PDIA4, ABCA12, BEX4, CORO2B, MAP2K5, ATAD2, SLC47A1, GRIK3, KCNA6, MAGEB18, TAFA1, TMEM144, CAMKK1, ALMS1, OR2L13,
AKR1C8, SLC24A3, LRPPRC, NSL1, KDM1A, WIPI2, SNX24, BCL2, PLXNA4, TNS3, ITGA6, CRH, SYPL1, NR6A1, KITLG, USP14, CELF2, NSMCE2, DMD, MMP16, STK4, PPM1B, IRF2, RBM27, PSAT1,
XKR7, TICRR, ZNF697, MTX2, MAP4, COXFA4, LAMC2, SLC25A37, GLI2, ABL1, ZNF518B, FGFBP1, CAMSAP2, CSN1S2AP, EXD2, ARNT2, ARHGAP25, TAC4, MLLT1, DISP3, QTMAN, NELFB, KCNMA1, NUP107, ADAM22,
B3GALT1, PDLIM4, LHX8, TOPBP1, XAF1, SLC25A42, GUCA2B, FAM156B, CHCHD3, MACC1, ESYT1, ESYT3, SLC1A6, ASB1, TM2D1, LOC646890, RIMBP2, MSL1, SMAP2, POLR2B, COQ8A, UBE2H, KBTBD12, DNHD1, COMMD10,
WFIKKN2, HSPB3, NPY1R, ROBO1, PCDH9, FABP4, FAM27C, SYK, RAPGEF2, CRMA, RASSF8, DNAAF4, LRIF1, NPAS2, IGF1, LAMC3, LOC220729, IFT81, E2F1, TADA2A, PDILT, AIF1L, ASAH2, CHSY3, SETX,
SFMBT2, SHOC1, DPH6, C4orf17, MAML2, SKIL, MICOS10, NIFK, ERCC1, ACOT7, NLGN1, MIR3667HG, FNIP1, GOLGA8DP, LMX1B, CCND1, NAT2, ANKRD46, SLC19A3, FGFR4, CEP43, ZNRF2, TMEFF2, VKORC1, FAM169A,
SLC41A1, ANKLE2, CCDC112, PDC, CERS6, SPAM1, ARL5A, TNFRSF8, ANKRD34B, FH, CDC73, APOC1, CCDC191, HCRTR2, ZNF296, ZC3H13, PDXDC2P-NPIPB14P, HIRA, TSEN15, SYVN1, GALNT9, GJC1, RGS7BP, TBL2, SLC35F3,
FARP1, HLTF, QRICH1, TM4SF5, C21orf91, SMARCD2, KCNK1, SIM1, METTL16, WWP2, RGMB, OR9Q1, BFSP2, PLPP1, UNCX, KXD1, MAPK8, RAD54L2, N4BP2, ASPRV1, P2RY14, TANC1, SLAMF8, HNRNPUL1, HBEGF,
ETV1, RETSAT, CPM, FLRT2, INSYN1, RRAS2, CDK12, PAX7, KHDRBS3, CPNE8, DEFB114, GSG1L, ACACB, FOXB2, RAB3IL1, STARD13, LHFPL3, KDM7A, HNRNPU, POLG2, UNC13C, MAST1, PIGT, IL24, MSH2,
CCDC63, CADM2, WASF2, SMYD3, CLK2P1, EFCAB6, PRDM6, NIBAN2, AHCTF1, PDE3B, PRKAR1B, KHDRBS1, FAM193A, PLXDC1, SLC9A2, ALG8, PLA2G10, CMTM6, MAP3K9, DOCK9, MINDY1, VSIG1, SEC62, RNMT, MDFIC,
BCO1, ARHGAP8, RGS18, STAB2, ORC2, ITPR1, IGF1R, NOP58, ST8SIA5, NFAT5, SEL1L, ZNF397, GARS1, BCAT1, GGT3P, ZNF385D, TSHZ2, EGFL6, NLK, S1PR1, KDELR1, UPP2, STOML3, DDX60L, IGHMBP2,
PDCD6, LOC145783, CSRP3, PABPC1P2, FKBP6, PPP2R2B, IL17RC, VPS8, SLC24A5, TPST1, SHROOM2, FBXL7, RTTN, IGF2, CDCP1, SV2C, HTRA3, SMYD4, ZNF846, MND1, THOC1, USP50, DIS3L, CAND1, OXSR1,
OR13G1, DISC1, GRID1, ACOT11, MBNL1, STXBP6, SYNE1, ZSCAN2, ARHGEF3, OR6F1, EPB41L4A, RAB31, NDN, DLG2, DRGX, PRSS12, USP15, ASRGL1, JPH1, NFIX, PTPRT, OR1I1, PARM1, SLC2A10, HGSNAT,
KDM2B, VWF, CFTR, PDGFC, SLC22A14, ABHD17A, TLK1, CUX1, LANCL3, DSC3, LATS1, DHX32, SERPINI2, LIMCH1, CYLD, NUDT16, MBNL2, C19orf47, FRG1BP, DHX57, MRGPRX2, KCMF1, CDC27, BCAR1, ALDH1A1,
C1QTNF7, KCNH1, HHIP, PFAS, LRRC3B, TTC7B, RDH16, LRRC42, ARMH4, SYNPR, DCUN1D2, ELP6, CKAP5, KIRREL3, LHX9, ABHD13, ZNF716, TBX5, TMEM41B, LCOR, GLYATL1, EMC8, CYP1B1-AS1, DNAJC1, ITPR2,
SPRY4, WDR25, NR3C1, ADAMTS19, CPZ, KLF7, CFAP46, TUBB7P, JDP2, HSD17B11, RALYL, DET1, A2ML1, TAPBPL, TFCP2L1, TNRC6B, SSBP2, MSX2, NT5M, KRAS, SIRPA, DNAI3, SLC22A3, MAP1A, DSC1,
ITSN2, ST3GAL2, POLR2M, MYO1E, HLA-F, B4GALT6, MNAT1, CCDC125, TMEM183A, DNAJB6, KIF21B, ZCWPW2, HS2ST1, SUDS3, SP5, NARS2, FAM199X, MAP10, PROX1, SHANK3, MUC2, LYPD3, CERT1, HNF1A-AS1, SNX1,
INO80C, TMEM196, RASA1, LRRC1, SLC1A2, ST6GALNAC2, RPS12, CD86, RNASET2, POMGNT2, ETFDH, HOOK3, TMC1, TENM4, PIGV, EXOC6, TACSTD2, PIK3C2A, PAG1, METTL15, ETV5, SLC9A9, BLNK, GRM6, DNAH11,
HNMT, COL14A1, ARHGAP21, SSUH2, RAB4A, BOC, RNF146, SPNS3, GLG1, LRFN2, NR3C2, FYB2, TLE1, MTNAP1, BTF3L4, DESI2, SLC8A2, NDUFS4, KCNAB1, AIM2, NDUFB4, CDC20B, CACNA1B, PPP1R9A, GNAS,
KIF26B, KCNU1, NXPE4, KCNH2, ACOT12, ATP6V0A1, CCDC144BP, CCDC40, LRRC17, EIPR1, CD163, WWC1, ACAP2, PRAMEF20, ALDH2, KCNH7, AMPH, ZIC5, FUT9, PPFIA1, OSBPL5, TRIM61, ZNF595, AK8, LARS2,
NFIL3, LAMA4, WNT7A, MTMR3, B3GALT2, NAPG, DENND5B, CTNNBL1, MILR1, CTTN, PGCKA1, PALB2, NRG1, SLC22A2, IQGAP2, PTAFR, HS6ST3, CYB5B, HMGN5, SLC3A1, LINC00523, ARSB, CCDC88C, RPL39L, GJD2,
LRRC74A, REV1, KLF12, RGS7, SFN, ZDHHC18, SP9, SLC2A14, TRAK1, NPHP3-AS1, MYO1D, OSBPL3, MYCBP, TAMM41, ATP6V0D1, SLC39A11, C7, STX17, NMNAT2, CD96, RRP12, KLHL2, ATIC, RNF130, SAMD7,
FBN2, GORAB, PLEKHA5, UBA6, MAGEA5P, PPAT, LHX1, PPIA, LOC388955, NUP93, TNFRSF9, VTCN1, OSBPL10, SYNGR1, CDH7, NEK7, DYNC1I2, SLC2A1, SET, PCMT1, LMO4, ARFGEF2, HOMER3, SLC39A10, TBC1D17,
GRIA3, SLA2, FHAD1, EFNA4, ZNF438, KDM8, GRIP1, SEC61A2, COPG1, LRRC69, MRPS33, SCAPER, CNTNAP5, CHIT1, STRIP1, TIAM1, ELK4, TAF6L, NALF1, ZAP70, HORMAD2, SCARA5, ATP1B1, LOC284632, NLRC5,
FOXG1, GLDC, TSPAN9, PDZRN3, TSLIG3B, PHF14, CLPTM1, FARSB, DUSP26, DNAH7, SUPT3H, IL17A, PIP4K2A, ATL1, LIPT1, ITK, HEATR5B, ZNF704, WBP1, PHKG1, ADM, AFM, RAPH1, PKP4, ARPC1A,
IL18RAP, TBC1D8, GATA4, LRRTM3, ECPAS, CYB5A, PPEF2, NR4A3, AR, CEP97, DNM3, PARP16, MSX1, PTPRS, ARIH2, ATCAY, LRRC55, HTN3, GABRG3, SLC12A7, SETD3, POLB, HLA-DRA, PPP2R5E, ASXL2,
LGMN, HCLS1, TMEM202, UGT2B4, RORB, TGFA, SESTD1, CCDC91, POLR2A, ADAMTS14, DNAJC19, RFC4, PPP1R12B, HEATR5A, CPSF1, PKHD1L1, QRFPR, PDAP1, CCDC172, IFFO2, PSPC1, SCG3, SLC15A4, OR4C12, LMTK2,
XCR1, LRFN1, RPA1, EXD3, PRIM2, RP9, FLJ42393, TVP23A, TACC2, DYNC2H1, ISG20, DMRT1, OBI1, PARG, ADORA3, NAT1, CFAP100, ZHX3, FLJ43879, PDCD2, OR1L4, CD82, POMZP3, PCBD2, ARHGAP28,
SLC6A20, MMRN2, CMTR2, DAB1, TET1, RFTN1, NEDD9, ZNF143, MANEAL, ATP23, AGBL4, IGSF5, CREB5, SNAPC1, CDH8, MTMR2, MUC20, PRKDC, GALNT2, LMO2, AP3B1, KCNMB2, DTNA, LINC00469, LINC02249,
TMEM138, ZNF2, LRP2, DPYS, RABL3, XXYLT1, FOXK2, NRXN3, COL4A1, HMGCLL1, ADH6, KCNK13, ARHGAP32, SSTR3, CYP4F29P, USP10, EXOSC10, ARHGEF28, RBBP6, SNRPG, TCF7L2, SRRM4, RASA2, INPP5D, FRMPD1,
KCNA10, FAM117B, CDC23, CPEB4, PNRC2, DGKG, TTC8, NYAP2, PROCR, ZFR, INVS, FAM107A, SH2D1B, OR13C8, R3HDM1, CPE, CBX6, DARS1, FAM41C, SLC5A4, SPEF2, ZNF91, ANKRD17, AGAP1, GANC,
RPGR, ACSL3, EIF2B4, FOXL2NB, SMC4, FHOD3, PPIL3, FHL2, PLPPR4, EXOC6B, IL1RAP, COLEC12, IRAK1BP1, LOC154761, SNORD114-31, CDC14A, ERCC5, EXOC5, MREG, GPATCH8, BMERB1, UNC13D, SEMA4F, DOK5, SRPK1,
TBCA, LOC642846, MAPK6, ARLN, SLC4A3, CEP78, KCNIP1, CCNK, RYR2, STX18, GYPC, ILDR1, ADAMTS3, TNFRSF17, CCDC7, LGALS8, LINC02913, MET, CDC25A, BBS2, ARHGEF7, CPNE2, RNGTT, ARSG, SCLT1,
EFCAB8, C4orf50, BAHCC1, BEST1, NBEA, PARP8, PRSS45P, SSR2, ECT2, THSD7A, PDGFD, MAG, PCDH7, TYW1B, TAF3, MIXL1, MCF2L2, SPHKAP, OR51T1, C6, GAD1, FLJ36000, MMP28, EPB41, EREG,
ATG101, OSBP, TSHR, TLR5, FLII, PREX2, CACNA2D3, EML5, RBBP8, SORCS1, FSD1L, FAM53B, RBMS3, ZCCHC7, NBAS, FAM110B, SPTAN1, ATP1A1, UBC, CAPN11, NFYC, L3MBTL3, RPTOR, IL20RB, SLC7A11,
FASTKD2, FOXJ3, NUDT7, EVI5, ASAP3, SP3, YBX3, EPAS1, FAM178B, FEZ2, LIN9, EPB41L4A-AS1, LDB2, POLE4, RAB37, TMEM45A, PRSS1, TBX3, ZNF221, SNX30, SKAP1, RABGAP1, PLA2G4A, FBXW8, NIPBL,
SPP2, SSBP3, SREK1IP1, SNORD114-23, DLX1, PREX1, ANKRA2, ZBTB10, RAI1, ATOSB, OPA1, FAM169BP, PCSK1, VAMP4, ADSS2, FAM107B, MANBA, MYADM, AOPEP, ZNF124, FRG1, SYT6, SPATA16, TMEM18, GALNT13,
KMT2C, IFT22, ARF3, ZBTB4, ZNF33A, ZNF77, GAS2L2, CCDC110, RP9P, AZIN2, INO80D, CTDSP1, SCN2A, MGC15885, EPHB1, TMED10, SEC22A, CNST, TNKS2, OTOF, SUSD6, ACTR8, SGMS2, OTOAP1, PTPRN2,
TPP2, CRYZ, PLAAT1, PAIP2, PSMA1, NDE1, SNRNP200, CROCC, EPS15L1, SLC30A5, EYA4, RLN2, MYO5C, DCLK1, HEATR4, PXDN, TSPAN16, ST8SIA4, AATF, EYA1, CRYBG3, IGF2BP3, CBLN1, EIF5A2, FASLG,
ARSK, THSD7B, TRIM47, SH3D19, PTCHD4, CENPF, PMFBP1, AKNA, SCNM1, TM7SF3, JAZF1, WNT2B, CCDC60, NWD2, SON, LCMT1, SLC16A2, CFAP44, ZNF542P, OR2W5, HMG20B, SIRPG, INO80, PIK3CB, CTNNA2,
SCPEP1, UST, SERPINI1, PCSK5, INSC, BACH2, PPP4R3B, CCM2L, HIF3A, LNPK, MOCS1, AGAP3, CDK19, CSGALNACT1, RNF138, PRKG1, CLTA, ACVR1, GABRR2, DTL, SCCPDH, SLCO3A1, PDE10A, DYNLT5, COA8,
TYR, ZNF786, KLHL23, NMUR2, ETS2, PDCL2, CEP72, DERA, GNS, ESR2, SH3RF3, MOB4, CACNA2D2, CLDN11, PLAAT2, CD9, BTRC, SRP14P1, VTI1A, HCN4, FAM184B, WNT5A, DRC7, CLSTN2, USH2A,
PLLP, GOLGB1, ATP5MC2, CPVL, RABL2A, AP2A2, ANTXR1, SPAG17, NTRK3, SSH1, UIMC1, POTEH, CD58, KCNE1, RND3, SFI1, MAGI1, SLCO2A1, DGCR6, SPTBN1, ACTA1, SLC41A2, ZBTB38, GOPC, PFKFB2,
FAM186A, PLCL2, ZNF85, WWC2-AS2, VCL, GDA, ABCB5, GMPS, CLIC5, SAE1, USP24, LYPLAL1, SLC22A9, KCNIP4, DCTD, GRIN2A, FEM1A, CD36, EPN2, IL1RAPL2, NOTCH2NLA, GFRAL, KCTD1, PTENP1, PSD3,
FSIP1, NAA11, CDK13, CLEC4E, GHRHR, CCDC88A, AVEN, MUC13, LCTL, SPTLC2, HECW2, PDE5A, PSTPIP2, CEP128, DLGAP5, IQSEC1, TENM2, SP100, SOCS1, HAUS2, HTR6, AGER, DICER1, CTR9, LDAH,
CCNL2, OR4X1, MCOLN2, CARF, GCLC, PBRM1, SND1, NELFA, GVINP1, EMX1, MAGI3, ADCY5, MYCBPAP, LGALS4, SOX1, SEC14L1, ARPIN, PIAS1, BBS7, TMEM117, LYZL4, SNW1, LRMDA, BAIAP2, PIR,
NOX5, GPR37L1, BMAL2, TMEM132C, FRG2, KIF1B, GREB1L, INHBC, NBPF20, LTV1, PNPT1, ZFYVE28, ZFAND5, PRDX6, RNF121, ADARB2, MCC, OPRK1, NCOA2, ANXA5, CUEDC1, LOC441204, CAPRIN2, PUM3, SLC25A46,
PTPN12, KIR2DS4, MRPS28, LINC00029, FGD5, SPAG9, SPIRE1, LY6H, LGALSL, PLCG2, TXNIP, CFDP1, MYRIP, CPPED1, ZBTB8B, MVB12B, ARHGAP35, GPBP1L1, USF1, MAP3K13, CIMIP1, AHRR, HCFC2, IL15RA, KLHL21,
ATP6V1H, DOCK10, LYZ, PTPRJ, TRPM3, NEGR1, NCOA3, OR5B2, NEK2, MGAT4A, AP5M1, CORIN, CRISPLD2, HMCN1, RAB3C, SALL4, SLC16A7, INTS7, PLCXD2, WDR97, GCG, RBKS, PSEN2, FHIT, ZNF90,
KCNJ3, SIDT1, PNLIPRP3, FLOT2, HPCAL1, PPP1R7, IGFN1, ADGRV1, TRHR, PRF1, SCAP, NR2F2, CCNT2, RAD23B, COG4, RYR3, GNB5, OR3A3, IPO11, TFPI, MTFR1L, TNPO3, TSG1, DES, OR5I1,
UQCRQ, BMPR1A, ZBTB40, NETO1, CYP4F30P, PRPSAP2, ACVR1C, TTLL11, ARFGAP1, CEACAM8, ADGRA3, ACSL4, PRKCD, C10orf120, SIPA1L1, CNTN4, ST6GALNAC5, PIP5K1B, NANOS2, FBXL14, PPARGC1A, MCOLN3, PSG8, WBP4, P3H2,
REG1B, REG1A, DENND1B, CHD9, VCAN, MCUB, ACP1, ZNF347, DUXA, GNA13, VAX1, INPP4B, ST3GAL6, ITGB6, COBLL1, AMBRA1, ARHGAP44, NR4A2, OLIG2, SMG9, FCER2, YOD1, LMNTD1, C2CD5, ERLEC1,
CCL5, STAG1, PI3, C2, SBDS, ZNF587, HAVCR2, OR2A5, VRK1, LAT, STK10, CCDC32, LRTM2, CYSLTR1, EPHA3, TMEM121, AKAP19, SNX7, SLC45A1, TOMM40L, DACH1, BRIP1, CPSF2, RCOR1, ACYP2,
DR1, SCHIP1, YTHDC2, MYT1L, PROS1, ZZEF1, BHLHE40, EPM2A, NFKBIA, MTR, C16orf54, PSMC1, DPYSL5, UBXN4, TBC1D12, ZFYVE27, NLGN4X, ANKRD26P1, CIAO2A, PDPR, CUX2, DGKE, PP2D1, CSTPP1, PFDN5,
COX7A2L, AP1B1, ITGA1, MTUS2, ACSBG2, ZFP64, CIITA, INAVA, PTBP3, NBPF22P, ANKRD30BL, MIDEAS, SMARCA2, BCL7C, MYCN, EDNRB, GRM7, SMAD7, FBXO10, FMOD, ERBB4, PCDH15, THUMPD3, SLC25A24, DNAH14,
PPDPFL, VEPH1, CEACAM16, COL6A5, ANXA4, ROCK2, PPP2R1A, KCNK12, CALM2, TSPYL4, AKAP7, PTHLH, TAS2R1, NUP155, HMGB4, SYN3, POR, SYT14, WSCD2, EHMT1, ASIC5, SMOC2, LAMA2, HHAT, DACT1,
KIF3C, HOOK1, CA8, RRM2, GRB7, SUGCT, SUSD1, ID2, TAOK1, PGAP1, EVC2, GCH1, SLC61A1, GAS2L3, CNTLN, PRELID3B, DCTN6, ALPL, BRINP1, KIAA0232, SPATA31B1P, LIPC, MIX23, PLEKHH2, H1-7,
GPR139, HPDL, CYTIP, ADAMTS12, CIMIP5, IPO13, ALOX12, COL1A2, AFF1, BAG4, SVEP1, EPHA5, OCA2, MAST4, AUTS2, ZDHHC11, TTC17, RBM15, GTF3C3, CSNK1G1, KIF15, IL31RA, TRIP4, CYP4A11, SPATA3,
ARHGAP26, RANBP2, KNG1, SGMS1, DEAF1, WAPL, CNGB3, PLA2G7, LYSMD3, LINC01588, PRPF6, GATB, CLIP2, FAM43B, CSMD3, LOC285627, RPH3AL, VPS45, SYF2, ITCH, AFG1L, CHD6, VPS13C, SPATA1, C5orf15,
ITGAE, SOX6, FAM13A, LINC00575, PKNOX2, SLC16A9, EPM2AIP1, NIPAL3, RHOJ, MCTP2, PRKCG, SPATA17, GLRA3, CDK9, LOC285768, NTSR2, ABHD5, ATG5, NUDT22, CAVIN2, NRIP1, PLCB4, RIN3, ARHGAP6, GABRA4,
DAPK1, LOC727896, PPP3CC, URB1, COLGALT2, POLN, FAM114A2, RESP18, SYT10, ZC3H12C, GRK5, KLF2, LOC344967, OR4C45, RIMS3, RBM47, MPP2, DHCR7, PPP1R1C, ETV6, TNFSF11, AQP7P1, ORC3, TBC1D19, EMX2,
RHOBTB3, NEU2, SLC4A1AP, TRPM1, ELAVL2, NRP2, CEPT1, ATAD2B, VPS54, TMEM229B, ZSWIM5, TDRD9, CLK4, FOXN2, DCAKD, GC, FAM174B, NMS, TLL1, WHRN, CUL2, SNTN, RALGAPA1, PARD3B, SIPA1L2,
STC2, KRTAP9-9, STAU2, SRGAP3, GRM3, MRAP, LIMD1, CRACR2A, SLCO1B1, ALS2, TAS2R40, MPP7, KCNJ6, PTPN6, SOCS2, ALKBH6, IL4R, TBC1D23, CDK17, ANKRD53, LYST, CLOCK, DIRC1, TOP1, CDC25C,
FEM1C, STK39, SIK1, FZD3, TMEM244, CNOT10, RCSD1, AP1M1, CTNNA3, BAZ2B, LOC654342, SGCD, EIF2AK1, ZNF732, KIAA1217, SLC35A1, SPRY2, DHFR, SERF2, KLHL1, ARHGAP22, LEPR, AGPS, TNFAIP8, ADAMDEC1,
DCAF4, FRS2, HDAC4, NRG3, LAMA3, NLN, PCIF1, LMO1, SPMIP10, NBL1, TAF4, TMEM87A, CASZ1, MB21D2, CRACDL, CTSV, DUSP10, FBXL13, MCCC2, RNF186, FGF1, MYO7B, PPP2R2C, DEFB115, SLC2A12,
ZNF300, SNX14, C1D, RHAG, ELF1, CCNQP1, NCK2, GLYATL2, KTN1-AS1, KIAA0319L, RAD50, FBXW9, ARHGAP15, ARHGAP19, POM121, ICOS, XCL1, ZNF106, RMDN2, IL1R1, ZNF536, IL16, FYB1, C4BPB, PLCL1,
GJB5, AGBL1, MRPS30, TSPAN2, ZNF428, S100Z, MKRN3, SLC19A2, ZFP2, SH3RF1, ERC1, SLC35B4, MIB1, FABP5, RAB10, GTSF1L, ATF7IP, GPC5, LINC00589, PROKR2, SRP9, DIO3, ZC3H12A, ACTR3B, HDGF,
NFIC, PRR15, NAF1, DPH5, NSD1, MED8, RCAN2, ZNF440, C3orf22, CEP170P1, NFASC, SYNRG, CERKL, STAT4, RNPC3, CDK6, ROPN1, NBEAP1, IVL, REST, FOSL2, HMHB1, TMEM132D, PPFIBP1, CDH12,
HIBCH, MGA, VWC2, ZNF503, OAT, SLC44A1, ZNF354B, KRABD3, FBXO16, EPB41L5, RPL6, COL4A4, KALRN, SIGLEC5, ATP8A2, H3-3A, ROR2, HYAL4, NT5C1B, FIBIN, AARS1, ATP8A1, TDRKH, TMPRSS11A, EFCAB13,
RNF103, KAT2B, THEMIS, MARK3, E2F7, ROCK1, ENTHD1, SHPRH, SLC33A1, SDHAP2, RELN, ANKRD30BP2, RELL1, MATN3, CA10, EIF4E2, SEMA3E, DMRTA2, PLEKHA1, CSF1R, RARS1, FAU, EHBP1, AMER3, ZNF318,
OPTC, NBPF1, DUSP5, TEX35, RIMKLA, FLJ41327, GPHB5, DNAJB4, NCS1, NPS, ENDOD1, ARMC9, RFLNB

Set: TCF4
transcription factor 4. This gene encodes transcription factor 4, a basic helix-loop-helix transcription factor. The encoded protein recognizes an Ephrussi-box ('E-box') binding site ('CANNTG') - a motif first identified in immunoglobulin enhancers. This gene is broadly expressed, and may play an important role in nervous system development. Defects in this gene are a cause of Pitt-Hopkins syndrome. Multiple alternatively spliced transcript variants that encode different proteins have been described. [provided by RefSeq, Aug 2011] (NCBI Entrez Gene Database, 6925)
Link: http://www.ncbi.nlm.nih.gov/gene/6925
